Organism: Homo sapiens
Source: Probes & Drugs

Targets (4):
- F2 (coagulation factor II, thrombin): biochemical pActivity 4.17
- PLAT (plasminogen activator, tissue type): biochemical pActivity 4.8
- PLAU (plasminogen activator, urokinase): covalent; biochemical pActivity 8.15
- PLG (plasminogen): biochemical pActivity 5.3

Compound: PD135791
